GO0046928 regulation of neurotransmitter secretion
Homo sapiens, miEAA, miRWalk GO mature

microRNAs (9):
hsa-let-7b-5p, hsa-miR-200c-3p, hsa-miR-192-5p, hsa-miR-124-3p, hsa-miR-215-5p, hsa-miR-16-5p, hsa-miR-335-5p, hsa-miR-26b-5p, hsa-miR-103a-3p
